Organism: Escherichia coli K-12
Source: Gene Ontology annotations
Aspect: biological process
Evidence codes: NAS non-traceable author statement

Genes annotated directly (3):
- modC (molybdate ABC transporter ATP binding subunit): involved in, NAS PMID:21784948
- modA (molybdate ABC transporter periplasmic binding protein): involved in, NAS PMID:21784948
- modB (molybdate ABC transporter membrane subunit): involved in, NAS PMID:21784948

Complexes and other annotated entities (1):
- Molybdate ABC transporter complex: involved in, NAS PMID:21784948

GO term: tungstate ion transport
The directed movement of tungstate (WO4 2-) ions into, out of or within a cell, or between cells, by means of some agent such as a transporter or pore. Tungstate is a bivalent oxoanion of tungsten.
Identifier: GO:0070614
Parent terms: is a inorganic anion transport
